Organism: Homo sapiens
Source: Harmonizome dataset CCLE Cell Line Proteomics
Set type: cell line
Association: gene-cell line associations by differential expression of genes across cell lines
Measurement: protein expression by mass spectrometry

Genes (319):
KRT17, DIP2A, S100PBP, MYO9A, LENG1, TANGO6, CLN8, HLA-A, JMJD7, NARF, FAM32A, EPS8, BTN3A3, ITM2B, MAFG, MGAT5, CCDC82, CDC42SE1, PLA2G4A, AGA, LYRM1, TSSC4, MRGBP, KIF3B, RPP14,
ACVR1, EML2, B4GALT4, RPS5, CANT1, MB21D2, EIF6, N4BP1, ANXA13, LGMN, ACAA1, SUSD2, NSL1, AAMP, ZYG11B, MAP3K20, FBLIM1, L2HGDH, SOX6, BNIP3, SRSF7, ELF1, LIG3, ERBB3, MRPL20,
WEE1, ACTBL2, SUPT5H, TMEM237, N4BP2L2, PPT2, DTNBP1, SEMA4D, LYZ, PTDSS2, UTP14A, PSME1, CFAP298, ZNF282, PCYT2, MTREX, FBP1, HMGCL, ZMYM1, GOT2, VPS35, GLRX5, USP1, PSEN1, MLF1,
DSG2, GALNT3, ARHGEF1, EPB41L2, HIBADH, IGF2BP3, TRPT1, UBXN2B, MARS1, INPP1, RLIM, RABAC1, SPAG9, CINP, PANK2, RUSC1, CD2BP2, RAB8B, SEC14L1, MITF, CA8, ENAH, PPAT, EEIG2, D2HGDH,
EBNA1BP2, LRIG2, PAK1, SART1, MFSD11, CDH13, GUK1, MED31, HLA-DRB3, MED30, POLR3H, GUSB, RBPJ, SUDS3, EMP3, TMX1, ANAPC7, TNNC2, EFCAB7, NMT2, RPS6KB2, COL4A2, DDB1, PTPA, DMAP1,
COL6A2, BMP1, SH3BP5L, RABGEF1, KIAA0513, IMPDH2, DGKZ, CEP41, MOCS3, IL13RA1, KDM4B, MAOB, AARSD1, GIGYF2, BOLA3, TJP2, CYB5R1, NPNT, FSTL3, AGPAT4, CEP78, ECHS1, YBX3, GTF2A2, NCR3LG1,
PRKCD, TRIM56, TAX1BP1, MRPL36, DSP, MTIF3, RP9, RBM41, TAF8, HLA-B, PKN2, TBL3, SMUG1, INO80E, PTPRC, TANGO2, AFAP1, PHF8, SCN11A, ESF1, RBM14, ZDHHC21, UBE2B, RTN4, ACTMAP,
EXOSC8, DENND4A, GGACT, ORC4, HSPB1, PSMA3, AP2A1, NADK2, XPNPEP1, RBFA, CHST3, RFTN1, LIFR, ANO10, RPL35A, PCF11, LRPAP1, RNF169, UQCR10, CDC42, ABCD4, ARSA, COX7A2, PDE12, REEP6,
SLC75A1, BTAF1, HDAC3, HK1, HEG1, PHF1, CDA, TBC1D1, CEP135, CDS2, NPM3, RWDD4, C3, TBL1XR1, COL6A3, EIF2S1, PTPRE, FAM111A, HDAC9, SYNCRIP, RGS19, NCBP1, ALDH3A1, THOC6, MCAT,
PUF60, NDRG2, ADCY3, SDHAF2, ADNP, BCHE, BLVRA, ZNF146, SAMM50, PLEKHG3, EIF4A3, DNASE2, VEGFA, PLIN4, TIMP1, PDLIM1, ETFA, MELK, WDR91, TANC1, PLEKHA1, TENT4A, MCM3, BACC1, WAPL,
SLC15A4, SRRT, TTC7A, ACE, XPC, PABPC1, TMX2, AMACR, HAUS5, BCAT2, MAP3K2, CEACAM5, DAB2, YTHDC1, CNNM2, PSIP1, TMEM181, PDE4DIP, SELENOM, MAGEC1, ALDH3B1, USP16, MRPS10, MMP14, MRPL41,
EGFR, SORBS1, DYNC1I1, RAMAC, SYPL1, PEX19, PRKAG1, DNAJC14, SLPI, ACYP2, WWC3, FRMD8, RAB9B, KRT14, MAST2, EVI5, GPC4, TMCO1, API5, FADD, TRIM33, ATG4C, MLYCD, FHIT, TANC2,
MPHOSPH8, NFE2L1, MICU1, ARHGAP31, PHIP, MT1G, LMBRD2, HCFC1, SLC25A16, IBTK, LZTS2, MRPL54, DDR2, TXNRD2, TUBGCP5, SEPTIN5, IGSF8, UBN2, MFGE8

Gene set: NCIH2286_LUNG
Small Cell Lung Cancer cell line (Cancer Cell Line Encyclopedia)
Link: https://depmap.org/portal/cell_line/NCIH2286_LUNG
